Organism: Homo sapiens
Source: Enrichr library Descartes Cell Types and Tissue 2021
Set type: marker genes of a cell type
Resource: https://descartes.brotmanbaty.org/bbi/human-gene-expression-during-development/

Genes (78):
ACKR1 ASB18 ASB4 ASZ1 C1QTNF2 CACNA2D4 CADM3 CCNYL2 CDH15 CLMP CNTN5 CNTN6 COL16A1 COL8A2 CYP2W1 DES EEF1DP3 ELN FMO1 FREM1 GATA6-AS1 GDF6 GDNF GDNF-AS1 GLI2
GXYLT2 HS3ST6 HSD3BP2 HSD3BP4 HSD3BP5 ITGBL1 KCNIP4 KCNJ12 KCTD19 LIN7A LINC00314 LINC00523 LINC01073 LINC02691 LINC02906 MATN1 MATN2 MIR218-1 MMP23B MYOD1 NALCN NFASC NGF OACYLP OCA2
OR8S1 OSGEPL1-AS1 PCDH10 PITX1 PKP1 PLAAT5 PON3 POU6F2 PTGFR RNU7-119P RSPO2 RTL9 SELENBP1 SFTPD SLC16A10 SLC18A3 SLC19A4P SLC22A2 SLC24A2 SLC6A15 SLIT2 SNORD113 SNOU13 STC1 SYT15
TCF21 WSCD2 ZNF804B

Gene set: Stromal cells in Placenta
